regulation of sulfite transmembrane transport
Candida albicans SC5314, Gene Ontology annotations

Any process that modulates the frequency, rate or extent of sulfite transmembrane transport.

Identifier: GO:1900071
Synonyms: regulation of sulfite transport; regulation of sulphite transport
Parent terms: is a regulation of transmembrane transport
Regulates: regulates sulfite transmembrane transport
Aspect: biological process
Evidence codes: IMP mutant phenotype

Genes annotated directly (1):
- ZCF2 (Zcf2p): acts upstream of or within, IMP PMID:28235888
